Organism: Mus musculus
Source: Gene Ontology annotations
Aspect: molecular function
Evidence codes: IEA electronic annotation; ISO sequence orthology; ISS sequence or structural similarity

Genes annotated directly (3):
- Mllt3 (myeloid/lymphoid or mixed-lineage leukemia; translocated to, 3): enables, ISS; IEA; ISO
- Hspd1 (heat shock protein 1 (chaperonin)): enables, ISO; IEA
- Yeats2 (YEATS domain containing 2): enables, ISS; IEA; ISO

Further genes annotated to more specific terms (85):
- Abraxas1 (BRCA1 A complex subunit)
- Abraxas2 (BRISC complex subunit)
- Afg2b (AFG2 AAA ATPase homolog B)
- Agap3 (ArfGAP with GTPase domain, ankyrin repeat and PH domain 3)
- Agl (amylo-1,6-glucosidase, 4-alpha-glucanotransferase)
- Ank2 (ankyrin 2, brain)
- Ank3 (ankyrin 3, epithelial)
- Aplf (aprataxin and PNKP like factor)
- Ascc2 (activating signal cointegrator 1 complex subunit 2)
- Atrip (ATR interacting protein)
- Babam2 (BRISC and BRCA1 A complex member 2)
- Bag6 (BCL2-associated athanogene 6)
- Brcc3 (BRCA1/BRCA2-containing complex, subunit 3)
- Brcc3dc (BRCA1/BRCA2-containing complex, subunit 3, domain containing)
- Brd2 (bromodomain containing 2)
- Cgas (cyclic GMP-AMP synthase)
- Chd1l (chromodomain helicase DNA binding protein 1-like)
- Dnajb2 (DnaJ heat shock protein family (Hsp40) member B2)
- Dzip3 (DAZ interacting protein 3, zinc finger)
- Ep300 (E1A binding protein p300)
- Eps15 (EGFR pathway substrate 15)
- Faap20 (Fanconi anemia core complex associated protein 20)
- Hdac6 (histone deacetylase 6)
- Htatsf1 (HIV TAT specific factor 1)
- Ikbke (inhibitor of kappaB kinase epsilon)
- Ikbkg (inhibitor of kappaB kinase gamma)
- L3mbtl3 (L3MBTL3 histone methyl-lysine binding protein)
- Lyn (Lyn proto-oncogene, Src family tyrosine kinase)
- Macroh2a1 (macroH2A.1 histone)
- Mindy1 (MINDY lysine 48 deubiquitinase 1)
- Mindy2 (MINDY lysine 48 deubiquitinase 2)
- Nbn (nibrin)
- Nploc4 (NPL4 homolog, ubiquitin recognition factor)
- Optn (optineurin)
- Os9 (amplified in osteosarcoma)
- Otud7b (OTU domain containing 7B)
- Parp10 (poly (ADP-ribose) polymerase family, member 10)
- Parp2 (poly (ADP-ribose) polymerase family, member 2)
- Peli2 (pellino 2)
- Phf20l1 (PHD finger protein 20-like 1)
- Plcg2 (phospholipase C, gamma 2)
- Prpf8 (pre-mRNA processing factor 8)
- Psmd4 (proteasome (prosome, macropain) 26S subunit, non-ATPase, 4)
- Ptpn6 (protein tyrosine phosphatase, non-receptor type 6)
- Rad18 (RAD18 E3 ubiquitin protein ligase)
- Rad23a (RAD23 homolog A, nucleotide excision repair protein)
- Rad23b (RAD23 homolog B, nucleotide excision repair protein)
- Rnf168 (ring finger protein 168)
- Rnf169 (ring finger protein 169)
- Rnf31 (ring finger protein 31)
- Sgf29 (SAGA complex associated factor 29)
- Sharpin (SHANK-associated RH domain interacting protein)
- Socs2 (suppressor of cytokine signaling 2)
- Socs7 (suppressor of cytokine signaling 7)
- Sprtn (SprT-like N-terminal domain)
- Sqstm1 (sequestosome 1)
- Stat3 (signal transducer and activator of transcription 3)
- Syt1 (synaptotagmin I)
- Tab2 (TGF-beta activated kinase 1/MAP3K7 binding protein 2)
- Tab3 (TGF-beta activated kinase 1/MAP3K7 binding protein 3)
- Tnip1 (TNFAIP3 interacting protein 1)
- Tnip2 (TNFAIP3 interacting protein 2)
- Tnip3 (TNFAIP3 interacting protein 3)
- Tom1 (target of myb1 trafficking protein)
- Topbp1 (topoisomerase (DNA) II binding protein 1)
- Ubac1 (ubiquitin associated domain containing 1)
- Ubl7 (ubiquitin-like 7 (bone marrow stromal cell-derived))
- Ubqln1 (ubiquilin 1)
- Ubqln2 (ubiquilin 2)
- Ubqln3 (ubiquilin 3)
- Ubqln4 (ubiquilin 4)
- Ubqlnl (ubiquilin-like)
- Ubxn1 (UBX domain protein 1)
- Ufd1 (ubiquitin recognition factor in ER-associated degradation 1)
- Uimc1 (ubiquitin interaction motif containing 1)
- Vav1 (vav guanine nucleotide exchange factor 1)
- Vcp (valosin containing protein)
- Wdr81 (WD repeat domain 81)
- Xrcc1 (X-ray repair complementing 1)
- Ywhag (tyrosine 3-monooxygenase/tryptophan 5-monooxygenase activation protein, gamma polypeptide)
- Zbtb1 (zinc finger and BTB domain containing 1)
- Zfand2b (zinc finger, AN1 type domain 2B)
- Zfand6 (zinc finger, AN1-type domain 6)
- Zranb1 (zinc finger, RAN-binding domain containing 1)
- Zranb3 (zinc finger, RAN-binding domain containing 3)

GO term: modification-dependent protein binding
Binding to a protein upon post-translation modification of the target protein.
Identifier: GO:0140030
Parent terms: is a protein binding
Child terms with annotated genes: polyubiquitin modification-dependent protein binding (58); phosphorylation-dependent protein binding (12); glycosylation-dependent protein binding (2); acetylation-dependent protein binding (3); methylation-dependent protein binding (3); ADP-D-ribose modification-dependent protein binding (7)
